Organism: Canis lupus familiaris
Source: Gene Ontology annotations
Aspect: biological process
Evidence codes: IEA electronic annotation

Genes annotated directly (2):
- FFAR2 (free fatty acid receptor 2): involved in, IEA
- A0A8I3MKX3: involved in, IEA

GO term: positive regulation of acute inflammatory response to non-antigenic stimulus
Any process that activates or increases the frequency, rate, or extent of an acute inflammatory response to a non-antigenic stimulus.
Identifier: GO:0002879
Synonyms: up regulation of acute inflammatory response to non-antigenic stimulus; up-regulation of acute inflammatory response to non-antigenic stimulus; upregulation of acute inflammatory response to non-antigenic stimulus
Parent terms: is a positive regulation of acute inflammatory response; is a regulation of acute inflammatory response to non-antigenic stimulus
Regulates: positively regulates acute inflammatory response to non-antigenic stimulus
